pancreatitis
Drosophila melanogaster, Alliance of Genome Resources disease annotations

A pancreas disease that is characterized by inflammation of the pancreas.

Identifier: DOID:4989
Synonyms: pancreatitides
Parent terms: is a pancreas disease; is a Inflammation
Child terms with annotated genes: chronic pancreatitis (19); acute pancreatitis (52); alcoholic pancreatitis (4)
Evidence codes: IEA electronic annotation

Associated genes (61):
- CG17633 (uncharacterized protein): implicated via orthology, IEA based on Cpa1 (Mmu)
- CG8539 (uncharacterized protein): implicated via orthology, IEA based on Cpa1 (Mmu)
- CG3108 (uncharacterized protein): implicated via orthology, IEA based on Cpa1 (Mmu)
- CG31954 (uncharacterized protein): marker via orthology, IEA based on Prss2 (Rno) | implicated via orthology, IEA based on PRSS1 (Hsa)
- CG33159 (uncharacterized protein): implicated via orthology, IEA based on Elane (Rno)
- Pvf1 (PDGF- and VEGF-related factor 1): marker via orthology, IEA based on PDGFB (Hsa), Pdgfa (Rno)
- Jon99Cii (Jonah 99Cii): marker via orthology, IEA based on Ctrb1 (Rno)
- Dcp-1 (Death caspase-1): marker via orthology, IEA based on Casp3 (Rno)
- Spn27A (Serpin 27A): implicated via orthology, IEA based on SERPING1 (Hsa)
- CG32374 (uncharacterized protein): marker via orthology, IEA based on Klk1 (Rno)
- CG8299 (uncharacterized protein): marker via orthology, IEA based on Prss2 (Rno)
- Decay (Death executioner caspase related to Apopain/Yama): marker via orthology, IEA based on Casp3 (Rno)
- TkR99D (Tachykinin-like receptor at 99D): implicated via orthology, IEA based on Tacr1 (Rno)
- CG12374 (uncharacterized protein): implicated via orthology, IEA based on Cpa1 (Mmu)
- CG7025 (uncharacterized protein): implicated via orthology, IEA based on Cpa1 (Mmu)
- CtsL1 (Cathepsin L1): marker via orthology, IEA based on Ctsl (Rno)
- CG17239 (uncharacterized protein): marker via orthology, IEA based on Prss2 (Rno)
- bnl (branchless): implicated via orthology, IEA based on FGF21 (Hsa)
- Try29F (Trypsin 29F): implicated via orthology, IEA based on PRSS1 (Hsa) | marker via orthology, IEA based on Prss2 (Rno)
- CG3097 (uncharacterized protein): implicated via orthology, IEA based on Cpa1 (Mmu)
- CG10469 (uncharacterized protein): marker via orthology, IEA based on Ctrb1 (Rno)
- Jon99Ciii (Jonah 99Ciii): marker via orthology, IEA based on Ctrb1 (Rno)
- CG31832 (uncharacterized protein): marker via orthology, IEA based on Fgb (Rno), Fgg (Rno)
- CG8560 (uncharacterized protein): implicated via orthology, IEA based on Cpa1 (Mmu)
- Spn75F (Serpin 75F): marker via orthology, IEA based on Serpina1 (Rno)
- Tl (Toll): marker via orthology, IEA based on Tlr2 (Rno), Tlr4 (Rno)
- Mkp3 (Mitogen-activated protein kinase phosphatase 3): marker via orthology, IEA based on Dusp6 (Rno)
- CG7497 (uncharacterized protein): implicated via orthology, IEA based on Tbxa2r (Rno)
- CG8562 (uncharacterized protein): implicated via orthology, IEA based on Cpa1 (Mmu)
- 5-HT2B (5-hydroxytryptamine (serotonin) receptor 2B): implicated via orthology, IEA based on Htr2a (Rno)
- Jon74E (Jonah 74E): marker via orthology, IEA based on Ctrb1 (Rno)
- smo (smoothened): marker via orthology, IEA based on Smo (Rno)
- puc (puckered): marker via orthology, IEA based on Dusp10 (Rno)
- CG4408 (uncharacterized protein): implicated via orthology, IEA based on Cpa1 (Mmu)
- sphe (spheroide): implicated via orthology, IEA based on Elane (Rno)
- BNIP3 (BNIP3): marker via orthology, IEA based on Bnip3l (Rno)
- Fdx2 (Ferredoxin 2): marker via orthology, IEA based on Fdx1 (Rno)
- CtsL4 (Cathepsin L4): marker via orthology, IEA based on Ctsl (Rno)
- Est-6 (Esterase 6): implicated via orthology, IEA based on Cel (Mmu)
- Tollo (tollo): marker via orthology, IEA based on Tlr4 (Rno)
- CG42264 (uncharacterized protein): implicated via orthology, IEA based on Cpa1 (Mmu)
- CG4017 (uncharacterized protein): implicated via orthology, IEA based on Cpa1 (Mmu)
- CG18585 (uncharacterized protein): implicated via orthology, IEA based on Cpa1 (Mmu)
- CG9593 (uncharacterized protein): marker via orthology, IEA based on Fgb (Rno)
- Jon65Aiii (Jonah 65Aiii): marker via orthology, IEA based on Ctrb1 (Rno)
- CG2915 (uncharacterized protein): implicated via orthology, IEA based on Cpa1 (Mmu)
- Hsp83 (Heat shock protein 83): marker via orthology, IEA based on Hsp90ab1 (Rno)
- ry (rosy): marker via orthology, IEA based on Xdh (Rno)
- CG32379 (uncharacterized protein): implicated via orthology, IEA based on Cpa1 (Mmu)
- CG14820 (uncharacterized protein): implicated via orthology, IEA based on Cpa1 (Mmu)
- CG8563 (uncharacterized protein): implicated via orthology, IEA based on Cpa1 (Mmu)
- CG18417 (uncharacterized protein): implicated via orthology, IEA based on Cpa1 (Mmu)
- CG10477 (uncharacterized protein): marker via orthology, IEA based on Ctrb1 (Rno)
- sr (stripe): marker via orthology, IEA based on Egr1 (Rno)
- Drice (Death related ICE-like caspase): marker via orthology, IEA based on Casp3 (Rno)
- Toll-9 (Toll-9): marker via orthology, IEA based on Tlr2 (Rno)
- CG32271 (uncharacterized protein): implicated via orthology, IEA based on Elane (Rno)
- Tehao (tehao): marker via orthology, IEA based on Tlr2 (Rno), Tlr4 (Rno)
- key (kenny): implicated via orthology, IEA based on Ikbkg (Rno)
- Jon44E (Jonah 44E): marker via orthology, IEA based on Ctrb1 (Rno)
- CG31704 (uncharacterized protein): implicated via orthology, IEA based on SPINK1 (Hsa)

Further genes annotated to more specific terms (57):
- hop (hopscotch)
- Ser12 (Serine protease 12)
- Cyp9c1 (Cytochrome P450 9c1)
- Spn47C (Serpin 47C)
- CtsB (Cathepsin B)
- Cyp9f3 (Cytochrome P450 9f3)
- Atg6 (Autophagy-related 6)
- Tre1 (Trapped in endoderm 1)
- nec (necrotic)
- Delta (delta)
- CG9095 (uncharacterized protein)
- Ugt35C1 (UDP-glycosyltransferase family 35 member C1)
- Spn88Eb (Serpin 88Eb)
- Dsp1 (Dorsal switch protein 1)
- cn (cinnabar)
- Cyp9f2 (Cytochrome P450 9f2)
- Spn28F (Serpin 28F)
- ci (cubitus interruptus)
- fw (furrowed)
- Cyp9h1 (Cytochrome P450 9h1)
- Cbs (Cystathionine beta-synthase)
- glob1 (globin 1)
- Det (Deterin)
- Sce (Sex combs extra)
- Nos (Nitric oxide synthase)
- Spn43Aa (Serpin 43Aa)
- Spn38F (Serpin 38F)
- Ser (Serrate)
- CG34458 (uncharacterized protein)
- Spn28Da (Serpin 28Da)
- arg (arginase)
- Gss1 (Glutathione synthetase 1)
- Spn28Dc (Serpin 28Dc)
- Spn42Dd (Serpin 42Dd)
- Dif (Dorsal-related immunity factor)
- Spn55B (Serpin 55B)
- Spn88Ea (Serpin 88Ea)
- dl (dorsal)
- Spn28B (Serpin 28B)
- Spn42Dc (Serpin 42Dc)
- Psc (Posterior sex combs)
- ptc (patched)
- cact (cactus)
- Spn31A (Serpin 31A)
- Ugt49B2 (UDP-glycosyltransferase family 49 member B2)
- Ugt302K1 (UDP-glycosyltransferase family 302 member K1)
- CAH1 (Carbonic anhydrase 1)
- Gss2 (Glutathione synthetase 2)
- Cyp9b2 (Cytochrome P450 9b2)
- Spn53F (Serpin 53F)
- SERCA (Sarco/endoplasmic reticulum Ca(2+)-ATPase)
- Hsc70-3 (Heat shock protein 70 cognate 3)
- Ras85D (Ras oncogene at 85D)
- CG11912 (uncharacterized protein)
- Cyp9b1 (Cytochrome P450 9b1)
- CAH3 (Carbonic anhydrase 3)
- Spn28Db (Serpin 28Db)
